Relations of Homo sapiens ARPC1B in MSigDB transcription factor motif sets, through Pathway Commons

ARPC1B has its expression controlled by ETS1; GABPA; GABPB2; STAT1.